Organism: Mus musculus
Source: Alliance of Genome Resources disease annotations
Evidence codes: IEA electronic annotation

Associated genes (1):
- Tgfbr2 (transforming growth factor, beta receptor II): implicated via orthology, IEA based on TGFBR2 (Hsa), tgfbr2b (Dre)

Disease: Loeys-Dietz syndrome 2
A Loeys-Dietz syndrome that has material basis in heterozygous mutation in the TGFBR2 gene on chromosome 3p24.
Identifier: DOID:0070234
Synonyms: AAT3; familial thoracic aortic aneurysm 3; LDS2; Loeys-Dietz Syndrome, Type 2; Loeys-Dietz Syndrome, Type 2b; Marfan syndrome/Loeys-Dietz syndrome/familial thoracic aortic aneurysms and dissections
Parent terms: is a Loeys-Dietz syndrome; is a thoracic aortic aneurysm
